Organism: Rattus norvegicus
Source: NetPath, Enrichment Map gene sets
Note: members projected from human orthologs

Genes (93):
Akt1, Atf2, Bank1, Bax, Bcar1, Bcl10, Bcl6, Blnk, Btk, Btla, Casp7, Casp9, Ccl4, Cd22, Cd72, Cd79b, Cdk2, Cdk7, Chst15, Chuk, Creb1, Crk, Crkl, Ctnnb1, Cycs,
Dok1, Eif4ebp1, Elk1, Fcgr2b, Fos, Foxo3, Fyn, Grb2, Gsk3a, Gsk3b, Gtf2i, Hck, Hcls1, Hnrnpk, Ifitm1, Ikbkb, Itk, Itpr1, Itpr2, Jun, Junb, Lat2, Lck, Lyn, Malt1,
Map4k1, Mapk1, Mapk14, Mapkapk2, Nck1, Nedd9, Nfatc2, Nfatc3, Pdpk1, Pik3cg, Pik3r2, Pip4k2a, Pip4k2b, Pip4k2c, Pip5k1b, Pip5k1c, Plcg1, Plekha1, Prkcb, Prkcd, Prkcq, Prkd1, Ptk2, Ptpn18, Ptpn6,
Rasa1, Rasgrp3, Rb1, Rela, Rps6, Rps6ka1, Sh2b2, Sh3bp2, Shc1, Sla2, Sos1, Stap1, Stat1, Stat3, Tcl1a, Tec, Vav1, Zap70

Pathway: BCR
